Organism: Homo sapiens
Source: Enrichr library Orphanet Augmented 2021
Set type: genes associated with a disease
Resource: http://www.orphadata.org/

Genes (101):
UGT2B27P, MBL2, MAT1A, HPX, UGT2B10, UROC1, AFM, SERPINF2, NR0B2, ABCG8, FGA, C8B, APOC3, F11, SERPINA7, ABCC2, CRYAA, SMUG1P1, APOA5, HPR, SERPINA11, SERPINA4, C3P1, SAA4, BHMT,
CFHR2, PAH, C9, FCN2, ENPP7, SLC25A47, SLC17A3, SLC22A1, DPYS, PRODH2, KNG1, SERPINC1, SLC17A2, CFHR5, SERPINA6, GCGR, SLC22A7, HP, ITIH3, ITIH1, SLC2A2, IGFBP1, ITIH2, SLC17A1, F9,
SHBG, AMBP, AGXT2, APOA1, FETUB, FGG, CPN1, LBP, ORM2, ANGPTL8, TM4SF5, UGT2B4, HYAL1, APOA2, ALB, IGSF23, PROZ, C8A, VTN, CFHR4, F13B, SLC28A1, PLA2G12B, FTCD, RTP3,
APOM, HAO1, HAO2, GC, CRP, F2, OR10J6P, UGT1A9, HPD, DIO1, SLCO1B1, PON1, C8G, CPB2, FGB, AKR1C4, PROC, ORM1, AGXT, INHBC, CCND2P1, FGL1, C4BPA, AHSG, APOH,
APCS

Gene list: Hawkinsinuria ORPHA:2118
